photosensitivity disease
Rattus norvegicus, Rat Genome Database disease ontology annotations

Abnormal responses to sunlight or artificial light due to extreme reactivity of light-absorbing molecules in tissues. It refers almost exclusively to skin photosensitivity, including sunburn, reactions due to repeated prolonged exposure in the absence of photosensitizing factors, and reactions requiring photosensitizing factors such as photosensitizing agents and certain diseases. With restricted reference to skin tissue, it does not include photosensitivity of the eye to light, as in photophobia or photosensitive epilepsy.

Identifier: DOID:3159
Synonyms: actinic dermatitis; Actinic Reticuloid Syndrome; Actinic Reticuloid Syndromes; Chronic Actinic Dermatitis; Photodermatitis; Photosensitivity Disorder
Parent terms: is a dermatitis; is a skin disease
Child terms with annotated genes: xeroderma pigmentosum (14); UV-sensitive syndrome (3); Kindler syndrome (1); photosensitive trichothiodystrophy (5); phototoxic dermatitis (1); Actinic Prurigo (1); UV-Induced Skin Damage (1); Sunburn (6)
Evidence codes: ISO sequence orthology

Genes annotated directly (2):
- Brd2 (bromodomain containing 2): susceptibility, ISO PMID:16516380
- Eln (elastin): ISO PMID:18753059

Further genes annotated to more specific terms (27):
- Asip (agouti signaling protein)
- Cirop (ciliated left-right organizer metallopeptidase)
- Ddb1 (damage-specific DNA binding protein 1)
- Ddb2 (damage specific DNA binding protein 2)
- Ercc1 (ERCC excision repair 1, endonuclease non-catalytic subunit)
- Ercc2 (ERCC excision repair 2, TFIIH core complex helicase subunit)
- Ercc3 (ERCC excision repair 3, TFIIH core complex helicase subunit)
- Ercc4 (ERCC excision repair 4, endonuclease catalytic subunit)
- Ercc5 (ERCC excision repair 5, endonuclease)
- Ercc6 (ERCC excision repair 6, chromatin remodeling factor)
- Ercc8 (ERCC excision repair 8, CSA ubiquitin ligase complex subunit)
- Fermt1 (FERM domain containing kindlin 1)
- Fzd6 (frizzled class receptor 6)
- Gtf2h5 (general transcription factor IIH subunit 5)
- Mc1r (melanocortin 1 receptor)
- Mmp9 (matrix metallopeptidase 9)
- Mplkip (M-phase specific PLK1 interacting protein)
- Msh6 (mutS homolog 6)
- Nfe2l2 (NFE2 like bZIP transcription factor 2)
- Polh (DNA polymerase eta)
- RT1-Db1 (RT1 class II, locus Db1)
- Terf2 (telomeric repeat binding factor 2)
- Tp53 (tumor protein p53)
- Uvssa (UV-stimulated scaffold protein A)
- Vdr (vitamin D receptor)
- Xpa (XPA, DNA damage recognition and repair factor)
- Xpc (XPC complex subunit, DNA damage recognition and repair factor)
